microRNA set: Mef2c
Species: Rattus norvegicus
Database: miEAA, TransmiR Transcription factors precursor

microRNAs (1):
- rno-mir-9a-2
